cytoplasm protein quality control
Sus scrofa, Gene Ontology annotations

The chemical reactions and pathways resulting in the breakdown of misfolded proteins in the cytoplasm, which are either targeted to cytoplasmic proteasomes for degradation or protected by chaperones to shield thermosensitive proteins from degradation until conditions allow disaggregation and refolding.

Identifier: GO:0140455
Parent terms: is a protein quality control for misfolded or incompletely synthesized proteins
Child terms with annotated genes: cytoplasm protein quality control by the ubiquitin-proteasome system (3)
Aspect: biological process
Evidence codes: IBA biological aspect of ancestor; IEA electronic annotation

Genes annotated directly (3):
- UBR4 (ubiquitin protein ligase E3 component n-recognin 4): involved in, IBA; IEA
- UBR5 (ubiquitin protein ligase E3 component n-recognin 5): involved in, IEA
- VCP (valosin containing protein): involved in, IEA

Further genes annotated to more specific terms (1):
RNF126
